Innate lymphoid cell, Salivary gland
Homo sapiens, CellMarker 2.0

Cell Ontology: CL:0001065
Papers: Multidimensional molecular controls defining NK/ILC6 identity in cancers. Seminars in immunology 2020 (PMID 33272899)
Tissue: Salivary gland
Condition: normal

Marker genes (1):
- ITGAE (integrin subunit alpha E): reported as CD103; review (PMID 33272899)
